Gene set: 14996721-Table1b
Species: Homo sapiens
Database: Harmonizome dataset GeneSigDB Published Gene Signatures
Study: PMID:14996721
Link: http://genesigdb.org/genesigdb/signaturedetail.jsp?signatureId=14996721-Table1b
Set type: PubMedID
Association: gene-PubMedID associations by PubMedID of publication reporting gene signature
Measurement: association by data aggregation

Genes (13):
LITAF CD9 NR0B2 BSG CTSD FCGRT BTG2 CD74 FOXN3 GAS6 EGR1 ITGA6 TIMP3
